Pathway: GMCSF-mediated signaling events
Species: Mus musculus
Database: NCI-Nature Pathway Interaction Database, Enrichment Map gene sets
Note: members projected from human orthologs

Genes (36):
- Ccl12 (C-C motif chemokine ligand 12)
- Cish (cytokine inducible SH2-containing protein)
- Csf2 (colony stimulating factor 2 (granulocyte-macrophage))
- Csf2ra (colony stimulating factor 2 receptor, alpha, low-affinity (granulocyte-macrophage))
- Csf2rb2 (colony stimulating factor 2 receptor, beta 2, low-affinity (granulocyte-macrophage))
- Fos (Fos proto-oncogene, AP-1 transcription factor subunit)
- Gab2 (growth factor receptor bound protein 2-associated protein 2)
- Grb2 (growth factor receptor bound protein 2)
- Hras (Hras proto-oncogene, GTPase)
- Ikbkb (inhibitor of kappaB kinase beta)
- Inpp5d (inositol polyphosphate-5-phosphatase D)
- Irf8 (interferon regulatory factor 8)
- Jak2 (Janus kinase 2)
- Kras (Kras proto-oncogene, GTPase)
- Lyn (Lyn proto-oncogene, Src family tyrosine kinase)
- Map2k1 (mitogen-activated protein kinase kinase 1)
- Map2k2 (mitogen-activated protein kinase kinase 2)
- Mapk1 (mitogen-activated protein kinase 1)
- Mapk3 (mitogen-activated protein kinase 3)
- Nras (Nras proto-oncogene, GTPase)
- Osm (oncostatin M)
- Pik3ca (phosphatidylinositol-4,5-bisphosphate 3-kinase catalytic subunit alpha)
- Pik3r1 (phosphoinositide-3-kinase regulatory subunit 1)
- Pim1 (Pim1, proto-oncogene, serine/threonine kinase)
- Prkaca (protein kinase, cAMP dependent, catalytic, alpha)
- Prkacb (protein kinase, cAMP dependent, catalytic, beta)
- Ptpn11 (protein tyrosine phosphatase, non-receptor type 11)
- Raf1 (Raf1 proto-oncogene, serine/threonine kinase)
- Shc1 (src homology 2 domain-containing transforming protein C1)
- Sos1 (SOS Ras/Rac guanine nucleotide exchange factor 1)
- Stat1 (signal transducer and activator of transcription 1)
- Stat3 (signal transducer and activator of transcription 3)
- Stat5a (signal transducer and activator of transcription 5A)
- Stat5b (signal transducer and activator of transcription 5B)
- Syk (spleen tyrosine kinase)
- Ywhaz (tyrosine 3-monooxygenase/tryptophan 5-monooxygenase activation protein, zeta polypeptide)
